GO term: mRNA export from nucleus
Species: Arabidopsis thaliana
Database: Gene Ontology annotations
Description: The directed movement of mRNA from the nucleus to the cytoplasm.
Identifier: GO:0006406
Synonyms: mRNA export from cell nucleus; mRNA export out of nucleus; mRNA transport from nucleus to cytoplasm; mRNA-nucleus export
Parent terms: is a RNA export from nucleus; is a mRNA transport; part of gene expression
Child terms with annotated genes: poly(A)+ mRNA export from nucleus (17); mRNA export from nucleus in response to heat stress (1)
Aspect: biological process
Evidence codes: IBA biological aspect of ancestor; IEA electronic annotation; IMP mutant phenotype; NAS non-traceable author statement

Genes annotated directly (8):
- AT4G23910 (uncharacterized protein): involved in, IMP PMID:30700540; IBA
- TEX1 (Transducin/WD40 repeat-like superfamily protein): involved in, IEA; IBA
- CBP20 (CAP-binding protein 20): involved in, NAS PMID:21326824; IBA
- AT4G32910 (nuclear pore complex Nup85-like protein): acts upstream of or within, IMP PMID:26775605 | involved in, IBA
- GRP7 (cold, circadian rhythm, and rna binding 2): acts upstream of or within, IMP PMID:18410480
- THO1 (nuclear matrix protein-like protein): acts upstream of or within, IMP PMID:22035198 | involved in, IBA
- AT1G10390 (Nucleoporin autopeptidase): acts upstream of or within, IMP PMID:26989173
- ABH1 (ARM repeat superfamily protein): involved in, NAS PMID:21326824; IEA

Genes annotated directly: involved in, IEA (4):
- AT3G27100 (transcription/mRNA export factor)
- THO2 (THO2)
- DSS1(V) (DSS1 homolog on chromosome V)
- DSS1(I) (deletion of SUV3 suppressor 1(I))

Genes annotated directly: involved in, IBA (12):
AT5G59950, THO5, SAC3B, NUA, THO7, AT5G02530, MOS7, ALY4, SAC3C, DWA1, AT3G14120, AT1G66260

Complexes and other annotated entities (1):
- Nuclear cap-binding complex: involved in, NAS PMID:21326824

Further genes annotated to more specific terms (14):
MOS11, RAN4, AT2G05120, NUP1, GLE1, AT4G05523, LOS4, EER5, AT3G57350, SAR1, RAN2, RAN3, AT2G41620, RAN-1
